Set: PMC2864141__F1
Species: Homo sapiens
Database: Harmonizome dataset PFOCR Pathway Figure Associations 2023
Description: Models of checkpoint control in (a) S (Pathway Figure Optical Character Recognition, )
Study: PMC2864141
Link: https://pfocr.wikipathways.org/figures/PMC2864141__F1.html
Set type: pathway

Genes (8):
POLE, RFC5, WEE1, CDS1, HUS1, RAD1, RAD17, CRB2
